Organism: Gallus gallus
Source: Gene Ontology annotations
Aspect: molecular function
Evidence codes: IBA biological aspect of ancestor; IEA electronic annotation

Genes annotated directly (1):
- SLC4A4 (solute carrier family 4 member 4): enables, IEA

Genes annotated directly: enables, IBA; IEA (5):
SLC4A9, SLC4A8, SLC4A10, SLC4A5, SLC4A7

GO term: sodium:bicarbonate symporter activity
Enables the transfer of a solute or solutes from one side of a membrane to the other according to the reaction: Na+(out) + HCO3-(out) = Na+(in) + HCO3-(in).
Identifier: GO:0008510
Synonyms: sodium:hydrogencarbonate symporter activity
Parent terms: is a solute:sodium symporter activity; is a monoatomic cation:bicarbonate symporter activity
